Organism: Gallus gallus
Source: Gene Ontology annotations
Aspect: cellular component
Evidence codes: IBA biological aspect of ancestor; IEA electronic annotation

Genes annotated directly (3):
- GCK (glucokinase): is active in, IBA
- HK2 (hexokinase 2): is active in, IBA
- HK3 (hexokinase 3 (white cell)): is active in, IBA

Genes annotated directly: located in, IEA (4):
BECN1, GRK2, LRRK2, QTRT2

GO term: cytoplasmic side of mitochondrial outer membrane
The leaflet of the mitochondrial outer membrane that faces the cytoplasm, including any protein embedded in, attached to, or peripherally associated with it.
Identifier: GO:0032473
Synonyms: cytosolic side of mitochondrial outer membrane; external leaflet of mitochondrial outer membrane; external side of mitochondrial outer membrane
Parent terms: is a cytoplasmic side of membrane; part of mitochondrial outer membrane
